Gene set: OE21
Species: Homo sapiens
Database: Harmonizome dataset CCLE Cell Line Gene Mutation Profiles
Set type: cell line
Association: gene-cell line associations by mutation of gene in cell line
Measurement: gene mutation by hybrid capture sequencing

Genes (82):
ACACA, ADAM28, ADGRG4, AKAP12, AKAP9, ALPK2, ARID1A, ASPH, AURKC, AXL, BMP4, CACNB2, CARD10, CDK11B, CDKN1A, CEP43, CHIC2, CLTCL1, CNTN5, CREB3L2, DACH1, DDR2, DST, EPHA3, EPHB2,
ETV1, FANCI, FLNC, FN1, GLI2, GRIA3, GRIN2A, GUCY2C, HIF1A, ILK, ITGB4, ITPR2, KAT6B, KLK3, KMT2A, MAF, MAML3, MAP2K2, MAP3K1, MAP3K14, MAPKAPK3, MECOM, MLLT3, MYT1, NCAM1,
NCOA3, NFKBIA, NOTCH1, NR1H2, NUDT11, PAX3, PAX5, PDE4DIP, PIK3C2G, PRKDC, PTPRU, RAC1, RECQL4, RIMS2, RIPK2, RPS6KA5, RPS6KB1, SP1, STK31, STK32A, TAL1, TBX18, TCF21, TMEM123, TNKS2,
TP63, TRIM28, TRIM37, TTN, UNC13C, VEGFC, VPS13B
